Set: GOMF_GALACTOSYLTRANSFERASE_ACTIVITY
Species: Homo sapiens
Database: MSigDB 2026.2.Hs, GO molecular function
Description: galactosyltransferase activity
Exact source: GO:0008378

Members (25):
- QTGAL (queuosine-tRNA galactosyltransferase)
- B3GNT6 (UDP-GlcNAc:betaGal beta-1,3-N-acetylglucosaminyltransferase 6)
- C1GALT1 (core 1 synthase, glycoprotein-N-acetylgalactosamine 3-beta-galactosyltransferase 1)
- B4GALT6 (beta-1,4-galactosyltransferase 6)
- LALBA (lactalbumin alpha)
- UGT8 (UDP glycosyltransferase 8)
- COLGALT2 (collagen beta(1-O)galactosyltransferase 2)
- UGT3A2 (UDP glycosyltransferase family 3 member A2)
- B3GALNT1 (beta-1,3-N-acetylgalactosaminyltransferase 1 (Globoside blood group))
- B4GALT2 (beta-1,4-galactosyltransferase 2)
- B4GALT5 (beta-1,4-galactosyltransferase 5)
- B3GALT4 (beta-1,3-galactosyltransferase 4)
- B3GALT2 (beta-1,3-galactosyltransferase 2)
- B4GALT7 (beta-1,4-galactosyltransferase 7)
- B3GALT6 (beta-1,3-galactosyltransferase 6)
- PLOD3 (procollagen-lysine,2-oxoglutarate 5-dioxygenase 3)
- A4GALT (alpha 1,4-galactosyltransferase (P1PK blood group))
- COLGALT1 (collagen beta(1-O)galactosyltransferase 1)
- B4GALT1 (beta-1,4-galactosyltransferase 1)
- ABO (ABO, alpha 1-3-N-acetylgalactosaminyltransferase and alpha 1-3-galactosyltransferase)
- B4GALT4 (beta-1,4-galactosyltransferase 4)
- A3GALT2 (alpha 1,3-galactosyltransferase 2)
- B3GALT5 (beta-1,3-galactosyltransferase 5)
- B4GALT3 (beta-1,4-galactosyltransferase 3)
- B3GALT1 (beta-1,3-galactosyltransferase 1)
